Organism: Homo sapiens
Source: Harmonizome

STAT6, TBK1, STING1 (STAT6-mediated induction of chemokines)
APAF1, CASP3, CASP7, CASP9, CYCS (Cytochrome c-mediated apoptotic response)
MAOA, MAOB, PAOX, SMOX (Amine Oxidase reactions)
BBC3, E2F1, TFDP1, TP53 (Activation of PUMA and translocation to mitochondria)
CALR, CANX (Virus Assembly and Release)
COMT, MAOA (Enzymatic degradation of dopamine by COMT)
SLC6A1, SLC6A11, SLC6A12, SLC6A13 (Reuptake of GABA)
AKT2, TSC1, TSC2 (Inhibition of TSC complex formation by PKB)
AIM2, CASP1, PYCARD (The AIM2 inflammasome)
CALM1, CAMK4, CREB1 (CaMK IV-mediated phosphorylation of CREB)
PAOX, SAT1, SMOX (Interconversion of polyamines)
CAV1, DNM2, NOS3, NOSTRIN, WASL (NOSTRIN mediated eNOS trafficking)
BCL2, BCL2L1, NLRP1 (The NLRP1 inflammasome)
GJA1, SRC, TJP1 (Regulation of gap junction activity)
GRIA1, GRIA2, GRIA3, GRIA4 (Activation of AMPA receptors)
CYP8B1, NAMPT, NAPRT, PTGIS, PTGS2 (Nicotinamide salvaging)
C3, CFB, CFD, GZMM (Alternative complement activation)
APEX1, LIG1 (Resolution of D-loop structures)
EGF, EGFR (Inhibition of Signaling by Overexpressed EGFR)
A1CF, APOBEC1 (Formation of the Editosome)
CEL, CLPS, PNLIP, PNLIPRP1, PNLIPRP2 (Digestion of dietary lipid)
CBS, CTH (Cysteine formation from homocysteine)
APEX1, LIG1 (Resolution of D-loop structures through Holliday junction intermediates)
COMT, MAOA (Enzymatic degradation of Dopamine by monoamine oxidase)
AKT2, PDPK1, THEM4, TRIB3 (Activation of PKB)
GRIK1, GRIK2 (Activation of Na-permeable Kainate Receptors)
DAGLA, DAGLB, MGLL (Arachidonate production from DAG)
CASP3, CASP7, CASP9, DIABLO, XIAP (SMAC binds to IAPs)
FGFR4 (Signaling by FGFR4 mutants)
ARL3, CYS1, NPHP3, RP2, UNC119B (Trafficking of myristoylated proteins to the cilium)

Collection: Reactome Pathways 2014
